Organism: Rattus norvegicus
Source: Rat Genome Database disease ontology annotations
Evidence codes: ISO sequence orthology

Genes annotated directly (8):
- Il17a (interleukin 17A): treatment, ISO PMID:21637346
- Il1rn (interleukin 1 receptor antagonist): ISO PMID:16899778
- Mme (membrane metallo-endopeptidase): ISO from CTD PMID:12928894
- Nlrc4 (NLR family, CARD domain containing 4): ISO from CTD
- Nlrp12 (NLR family, pyrin domain containing 12): ISO from ClinVar PMID:25741868
- Nlrp3 (NLR family, pyrin domain containing 3): ISO from ClinVar PMID:11687797; ISO from CTD PMID:11687797
- Plcg2 (phospholipase C, gamma 2): ISO from CTD; ISO from ClinVar PMID:16199547
- Slc6a5 (solute carrier family 6 member 5): ISO from OMIA PMID:21420493

Further genes annotated to more specific terms (2):
- Rapgefl1 (Rap guanine nucleotide exchange factor like 1)
- Trpa1 (transient receptor potential cation channel, subfamily A, member 1)

Disease: Cryopyrin-Associated Periodic Syndromes
A group of rare autosomal dominant diseases, commonly characterized by atypical URTICARIA (hives) with systemic symptoms that develop into end-organ damage. The atypical hives do not involve T-cell or autoantibody. Cryopyrin-associated periodic syndrome includes three previously distinct disorders: Familial cold autoinflammatory syndrome; Muckle-Wells Syndrome; and CINCA Syndrome, that are now considered to represent a disease continuum, all caused by NLRP3 protein mutations.
Identifier: DOID:9008464
Synonyms: cryopyrin-associated periodic syndrome; cryopyrinopathies; cryopyrinopathy; familial cold urticaria; familial cold urticarias; FCU
Parent terms: is a syndrome; is a Hereditary Autoinflammatory Diseases
Child terms with annotated genes: Muckle-Wells syndrome (2); CINCA syndrome (1); familial cold autoinflammatory syndrome (5); Cold Hypersensitivity (1)
